hyperosmotic stress resistance: decreased (sucrose) (part 1 of 2)
Saccharomyces cerevisiae S288C, Saccharomyces Genome Database phenotype annotations

Parent terms: is a hyperosmotic stress resistance: decreased

Genes whose perturbation gives this phenotype (274):
- VPS1: null, homozygous diploid, systematic mutation set, high-sucrose sensitive: cell density < 50% of wild-type PMID:16487347
- RPL22A: null, homozygous diploid, systematic mutation set, high-sucrose sensitive: cell density < 50% of wild-type PMID:16487347
- SWF1: null, homozygous diploid, systematic mutation set, high-sucrose sensitive: cell density < 50% of wild-type PMID:16487347
- FYV7: null, homozygous diploid, systematic mutation set, high-sucrose sensitive: cell density < 50% of wild-type PMID:16487347
- RPL1B: null, homozygous diploid, systematic mutation set, high-sucrose sensitive: cell density < 50% of wild-type PMID:16487347
- SHP1: null, homozygous diploid, systematic mutation set, high-sucrose sensitive: cell density < 50% of wild-type PMID:16487347
- RPB4: null, homozygous diploid, systematic mutation set, high-sucrose sensitive: cell density < 50% of wild-type PMID:16487347
- BUD22: null, homozygous diploid, systematic mutation set, high-sucrose sensitive: cell density < 50% of wild-type PMID:16487347
- LTV1: null, homozygous diploid, systematic mutation set, high-sucrose sensitive: cell density < 50% of wild-type PMID:16487347
- THO2 (Tho2p): null, homozygous diploid, systematic mutation set, high-sucrose sensitive: cell density < 50% of wild-type PMID:16487347
- VMA1: null, homozygous diploid, systematic mutation set, high-sucrose sensitive: cell density < 50% of wild-type PMID:16487347
- SFP1: null, homozygous diploid, systematic mutation set, high-sucrose sensitive: cell density < 50% of wild-type PMID:16487347
- TOP3: null, homozygous diploid, systematic mutation set, high-sucrose sensitive: cell density < 50% of wild-type PMID:16487347
- BUD21: null, homozygous diploid, systematic mutation set, high-sucrose sensitive: cell density < 50% of wild-type PMID:16487347
- MTF2: null, homozygous diploid, systematic mutation set, high-sucrose sensitive: cell density < 50% of wild-type PMID:16487347
- VMA7: null, homozygous diploid, systematic mutation set, high-sucrose sensitive: cell density < 50% of wild-type PMID:16487347
- CAX4: null, homozygous diploid, systematic mutation set, high-sucrose sensitive: cell density < 50% of wild-type PMID:16487347
- MET18: null, homozygous diploid, systematic mutation set, high-sucrose sensitive: cell density < 50% of wild-type PMID:16487347
- AKR1: null, homozygous diploid, systematic mutation set, high-sucrose sensitive: cell density < 50% of wild-type PMID:16487347
- RPL37A: null, homozygous diploid, systematic mutation set, high-sucrose sensitive: cell density < 50% of wild-type PMID:16487347
- PFK1: null, homozygous diploid, systematic mutation set, high-sucrose sensitive: cell density < 50% of wild-type PMID:16487347
- RPS16B: null, homozygous diploid, systematic mutation set, high-sucrose sensitive: cell density < 50% of wild-type PMID:16487347
- ASF1: null, homozygous diploid, systematic mutation set, high-sucrose sensitive: cell density < 50% of wild-type PMID:16487347
- YOR200W: null, homozygous diploid, systematic mutation set, high-sucrose sensitive: cell density < 50% of wild-type PMID:16487347
- BUD23: null, homozygous diploid, systematic mutation set, high-sucrose sensitive: cell density < 50% of wild-type PMID:16487347
- NUP170: null, homozygous diploid, systematic mutation set, high-sucrose sensitive: cell density < 50% of wild-type PMID:16487347
- AEP3: null, homozygous diploid, systematic mutation set, high-sucrose sensitive: cell density < 50% of wild-type PMID:16487347
- MRT4: null, homozygous diploid, systematic mutation set, high-sucrose sensitive: cell density < 50% of wild-type PMID:16487347
- COG1: null, homozygous diploid, systematic mutation set, high-sucrose sensitive: cell density < 50% of wild-type PMID:16487347
- BUD30 (Dubious open reading frame; unlikely to encode a functional protein, based on available experimental and comparative sequence data; not conserved in closely related Saccharomyces species; 96% of ORF overlaps the verified gene RPC53; diploid mutant displays a weak budding pattern phenotype in a systematic assay): null, homozygous diploid, systematic mutation set, high-sucrose sensitive: cell density < 50% of wild-type PMID:16487347
- MAP1 (methionine aminopeptidase MAP1): null, homozygous diploid, systematic mutation set, high-sucrose sensitive: cell density < 50% of wild-type PMID:16487347
- RPS7A: null, homozygous diploid, systematic mutation set, high-sucrose sensitive: cell density < 50% of wild-type PMID:16487347
- VMA8: null, homozygous diploid, systematic mutation set, high-sucrose sensitive: cell density < 50% of wild-type PMID:16487347
- MSF1 (phenylalanine--tRNA ligase): null, homozygous diploid, systematic mutation set, high-sucrose sensitive: cell density < 50% of wild-type PMID:16487347
- BUD31 (U2 snRNP complex subunit BUD31): null, homozygous diploid, systematic mutation set, high-sucrose sensitive: cell density < 50% of wild-type PMID:16487347
- ARO1: null, homozygous diploid, systematic mutation set, high-sucrose sensitive: cell density < 50% of wild-type PMID:16487347
- MYG1: null, homozygous diploid, systematic mutation set, high-sucrose sensitive: cell density < 50% of wild-type PMID:16487347
- TPS1: null, homozygous diploid, systematic mutation set, high-sucrose sensitive: cell density < 50% of wild-type PMID:16487347
- LRP1 (Lrp1p): null, homozygous diploid, systematic mutation set, high-sucrose sensitive: cell density < 50% of wild-type PMID:16487347
- REI1: null, homozygous diploid, systematic mutation set, high-sucrose sensitive: cell density < 50% of wild-type PMID:16487347
- SSE1: null, homozygous diploid, systematic mutation set, high-sucrose sensitive: cell density < 50% of wild-type PMID:16487347
- SUV3 (ATP-dependent RNA helicase SUV3): null, homozygous diploid, systematic mutation set, high-sucrose sensitive: cell density < 50% of wild-type PMID:16487347
- SNF2: null, homozygous diploid, systematic mutation set, high-sucrose sensitive: cell density < 50% of wild-type PMID:16487347
- FAB1: null, homozygous diploid, systematic mutation set, high-sucrose sensitive: cell density < 50% of wild-type PMID:16487347
- VPH2: null, homozygous diploid, systematic mutation set, high-sucrose sensitive: cell density < 50% of wild-type PMID:16487347
- ARC18: null, homozygous diploid, systematic mutation set, high-sucrose sensitive: cell density < 50% of wild-type PMID:16487347
- IRA2: null, homozygous diploid, systematic mutation set, high-sucrose sensitive: cell density < 50% of wild-type PMID:16487347
- BUD32: null, homozygous diploid, systematic mutation set, high-sucrose sensitive: cell density < 50% of wild-type PMID:16487347
- ASC1: null, homozygous diploid, systematic mutation set, high-sucrose sensitive: cell density < 50% of wild-type PMID:16487347
- SWS2: null, homozygous diploid, systematic mutation set, high-sucrose sensitive: cell density < 50% of wild-type PMID:16487347
- SPT10: null, homozygous diploid, systematic mutation set, high-sucrose sensitive: cell density < 50% of wild-type PMID:16487347
- NUP188: null, homozygous diploid, systematic mutation set, high-sucrose sensitive: cell density < 50% of wild-type PMID:16487347
- GGC1: null, homozygous diploid, systematic mutation set, high-sucrose sensitive: cell density < 50% of wild-type PMID:16487347
- IES6: null, homozygous diploid, systematic mutation set, high-sucrose sensitive: cell density < 50% of wild-type PMID:16487347
- APQ13: null, homozygous diploid, systematic mutation set, high-sucrose sensitive: cell density < 50% of wild-type PMID:16487347
- NSR1: null, homozygous diploid, systematic mutation set, high-sucrose sensitive: cell density < 50% of wild-type PMID:16487347
- RPS10A: null, homozygous diploid, systematic mutation set, high-sucrose sensitive: cell density < 50% of wild-type PMID:16487347
- UAF30: null, homozygous diploid, systematic mutation set, high-sucrose sensitive: cell density < 50% of wild-type PMID:16487347
- YNR064C: null, homozygous diploid, systematic mutation set, high-sucrose sensitive: cell density < 50% of wild-type PMID:16487347
- RPL35A: null, homozygous diploid, systematic mutation set, high-sucrose sensitive: cell density < 50% of wild-type PMID:16487347
- IST3: null, homozygous diploid, systematic mutation set, high-sucrose sensitive: cell density < 50% of wild-type PMID:16487347
- SLX8: null, homozygous diploid, systematic mutation set, high-sucrose sensitive: cell density < 50% of wild-type PMID:16487347
- SSZ1 (ribosome-associated complex protein SSZ1): null, homozygous diploid, systematic mutation set, high-sucrose sensitive: cell density < 50% of wild-type PMID:16487347
- MRP21: null, homozygous diploid, systematic mutation set, high-sucrose sensitive: cell density < 50% of wild-type PMID:16487347
- PDE2: null, homozygous diploid, systematic mutation set, high-sucrose sensitive: cell density < 50% of wild-type PMID:16487347
- PET8: null, homozygous diploid, systematic mutation set, high-sucrose sensitive: cell density < 50% of wild-type PMID:16487347
- YNL226W: null, homozygous diploid, systematic mutation set, high-sucrose sensitive: cell density < 50% of wild-type PMID:16487347
- CPR7: null, homozygous diploid, systematic mutation set, high-sucrose sensitive: cell density < 50% of wild-type PMID:16487347
- VPS54: null, homozygous diploid, systematic mutation set, high-sucrose sensitive: cell density < 50% of wild-type PMID:16487347
- EOS1: null, homozygous diploid, systematic mutation set, high-sucrose sensitive: cell density < 50% of wild-type PMID:16487347
- RPL6B: null, homozygous diploid, systematic mutation set, high-sucrose sensitive: cell density < 50% of wild-type PMID:16487347
- BUD27: null, homozygous diploid, systematic mutation set, high-sucrose sensitive: cell density < 50% of wild-type PMID:16487347
- KAP120 (karyopherin KAP120): null, homozygous diploid, systematic mutation set, high-sucrose sensitive: cell density < 50% of wild-type PMID:16487347
- MRPL8: null, homozygous diploid, systematic mutation set, high-sucrose sensitive: cell density < 50% of wild-type PMID:16487347
- PKP1: null, homozygous diploid, systematic mutation set, high-sucrose sensitive: cell density < 50% of wild-type PMID:16487347
- RNR1: null, homozygous diploid, systematic mutation set, high-sucrose sensitive: cell density < 50% of wild-type PMID:16487347
- VMA3 (H(+)-transporting V0 sector ATPase subunit c): null, homozygous diploid, systematic mutation set, high-sucrose sensitive: cell density < 50% of wild-type PMID:16487347
- TSR2: null, homozygous diploid, systematic mutation set, high-sucrose sensitive: cell density < 50% of wild-type PMID:16487347
- RPL7A: null, homozygous diploid, systematic mutation set, high-sucrose sensitive: cell density < 50% of wild-type PMID:16487347
- SAC6: null, homozygous diploid, systematic mutation set, high-sucrose sensitive: cell density < 50% of wild-type PMID:16487347
- RPB9: null, homozygous diploid, systematic mutation set, high-sucrose sensitive: cell density < 50% of wild-type PMID:16487347
- PEP7: null, homozygous diploid, systematic mutation set, high-sucrose sensitive: cell density < 50% of wild-type PMID:16487347
- KRE6: null, homozygous diploid, systematic mutation set, high-sucrose sensitive: cell density < 50% of wild-type PMID:16487347
- MRPL20: null, homozygous diploid, systematic mutation set, high-sucrose sensitive: cell density < 50% of wild-type PMID:16487347
- KCS1: null, homozygous diploid, systematic mutation set, high-sucrose sensitive: cell density < 50% of wild-type PMID:16487347
- GLO3: null, homozygous diploid, systematic mutation set, high-sucrose sensitive: cell density < 50% of wild-type PMID:16487347
- MMM1: null, homozygous diploid, systematic mutation set, high-sucrose sensitive: cell density < 50% of wild-type PMID:16487347
- GON7: null, homozygous diploid, systematic mutation set, high-sucrose sensitive: cell density < 50% of wild-type PMID:16487347
- YML012C-A: null, homozygous diploid, systematic mutation set, high-sucrose sensitive: cell density < 50% of wild-type PMID:16487347
- ADR1: null, homozygous diploid, systematic mutation set, high-sucrose sensitive: cell density < 50% of wild-type PMID:16487347
- MRP10: null, homozygous diploid, systematic mutation set, high-sucrose sensitive: cell density < 50% of wild-type PMID:16487347
- YIL060W: null, homozygous diploid, systematic mutation set, high-sucrose sensitive: cell density < 50% of wild-type PMID:16487347
- HUR1: null, homozygous diploid, systematic mutation set, high-sucrose sensitive: cell density < 50% of wild-type PMID:16487347
- LCB5: null, homozygous diploid, systematic mutation set, high-sucrose sensitive: cell density < 50% of wild-type PMID:16487347
- GAL11: null, homozygous diploid, systematic mutation set, high-sucrose sensitive: cell density < 50% of wild-type PMID:16487347
- BUD19: null, homozygous diploid, systematic mutation set, high-sucrose sensitive: cell density < 50% of wild-type PMID:16487347
- RAD52: null, homozygous diploid, systematic mutation set, high-sucrose sensitive: cell density < 50% of wild-type PMID:16487347
- YEL045C: null, homozygous diploid, systematic mutation set, high-sucrose sensitive: cell density < 50% of wild-type PMID:16487347
- YTA12: null, homozygous diploid, systematic mutation set, high-sucrose sensitive: cell density < 50% of wild-type PMID:16487347
- ACL4: null, homozygous diploid, systematic mutation set, high-sucrose sensitive: cell density < 50% of wild-type PMID:16487347
- YAR1: null, homozygous diploid, systematic mutation set, high-sucrose sensitive: cell density < 50% of wild-type PMID:16487347
- YCL046W: null, homozygous diploid, systematic mutation set, high-sucrose sensitive: cell density < 50% of wild-type PMID:16487347
- BUR2: null, homozygous diploid, systematic mutation set, high-sucrose sensitive: cell density < 50% of wild-type PMID:16487347
- SWI3: null, homozygous diploid, systematic mutation set, high-sucrose sensitive: cell density < 50% of wild-type PMID:16487347
- DCS1: null, homozygous diploid, systematic mutation set, high-sucrose sensitive: cell density < 50% of wild-type PMID:16487347
- YIL067C: null, homozygous diploid, systematic mutation set, high-sucrose sensitive: cell density < 50% of wild-type PMID:16487347
- YGR064W: null, homozygous diploid, systematic mutation set, high-sucrose sensitive: cell density < 50% of wild-type PMID:16487347
- YDR433W: null, homozygous diploid, systematic mutation set, high-sucrose sensitive: cell density < 50% of wild-type PMID:16487347
- RPL27A: null, homozygous diploid, systematic mutation set, high-sucrose sensitive: cell density < 50% of wild-type PMID:16487347
- TOM5: null, homozygous diploid, systematic mutation set, high-sucrose sensitive: cell density < 50% of wild-type PMID:16487347
- RPS27B (40S ribosomal protein eS27 RPS27B): null, homozygous diploid, systematic mutation set, high-sucrose sensitive: cell density < 50% of wild-type PMID:16487347
- ARO7 (chorismate mutase ARO7): null, homozygous diploid, systematic mutation set, high-sucrose sensitive: cell density < 50% of wild-type PMID:16487347
- STO1: null, homozygous diploid, systematic mutation set, high-sucrose sensitive: cell density < 50% of wild-type PMID:16487347
- JJJ1: null, homozygous diploid, systematic mutation set, high-sucrose sensitive: cell density < 50% of wild-type PMID:16487347
- MSK1: null, homozygous diploid, systematic mutation set, high-sucrose sensitive: cell density < 50% of wild-type PMID:16487347
- THP1: null, homozygous diploid, systematic mutation set, high-sucrose sensitive: cell density < 50% of wild-type PMID:16487347
- PEP3: null, homozygous diploid, systematic mutation set, high-sucrose sensitive: cell density < 50% of wild-type PMID:16487347
- MET7: null, homozygous diploid, systematic mutation set, high-sucrose sensitive: cell density < 50% of wild-type PMID:16487347
- PFK2 (6-phosphofructokinase subunit beta): null, homozygous diploid, systematic mutation set, high-sucrose sensitive: cell density < 50% of wild-type PMID:16487347
- CBC2: null, homozygous diploid, systematic mutation set, high-sucrose sensitive: cell density < 50% of wild-type PMID:16487347
- VPS53: null, homozygous diploid, systematic mutation set, high-sucrose sensitive: cell density < 50% of wild-type PMID:16487347
- SPT4: null, homozygous diploid, systematic mutation set, high-sucrose sensitive: cell density < 50% of wild-type PMID:16487347
- ARG82: null, homozygous diploid, systematic mutation set, high-sucrose sensitive: cell density < 50% of wild-type PMID:16487347
- MRPL15: null, homozygous diploid, systematic mutation set, high-sucrose sensitive: cell density < 50% of wild-type PMID:16487347
- YLR358C: null, homozygous diploid, systematic mutation set, high-sucrose sensitive: cell density < 50% of wild-type PMID:16487347
- ATP14: null, homozygous diploid, systematic mutation set, high-sucrose sensitive: cell density < 50% of wild-type PMID:16487347
- RPS0B: null, homozygous diploid, systematic mutation set, high-sucrose sensitive: cell density < 50% of wild-type PMID:16487347
- TIF4631: null, homozygous diploid, systematic mutation set, high-sucrose sensitive: cell density < 50% of wild-type PMID:16487347
- SPT20: null, homozygous diploid, systematic mutation set, high-sucrose sensitive: cell density < 50% of wild-type PMID:16487347
- VPS33: null, homozygous diploid, systematic mutation set, high-sucrose sensitive: cell density < 50% of wild-type PMID:16487347
- RSM24: null, homozygous diploid, systematic mutation set, high-sucrose sensitive: cell density < 50% of wild-type PMID:16487347
- EAP1: null, homozygous diploid, systematic mutation set, high-sucrose sensitive: cell density < 50% of wild-type PMID:16487347
- MSS116 (ATP-dependent RNA helicase): null, homozygous diploid, systematic mutation set, high-sucrose sensitive: cell density < 50% of wild-type PMID:16487347
- YIL014C-A: null, homozygous diploid, systematic mutation set, high-sucrose sensitive: cell density < 50% of wild-type PMID:16487347
- VMA5: null, homozygous diploid, systematic mutation set, high-sucrose sensitive: cell density < 50% of wild-type PMID:16487347
- MTQ2 (S-adenosylmethionine-dependent methyltransferase): null, homozygous diploid, systematic mutation set, high-sucrose sensitive: cell density < 50% of wild-type PMID:16487347
- PRS3: null, homozygous diploid, systematic mutation set, high-sucrose sensitive: cell density < 50% of wild-type PMID:16487347
- PHO2: null, homozygous diploid, systematic mutation set, high-sucrose sensitive: cell density < 50% of wild-type PMID:16487347
